Gene set: vincristine
Species: Homo sapiens
Database: Harmonizome dataset GeneRIF Biological Term Annotations
Description: A vinca alkaloid that has formula C46H56N4O10. (Chemical Entities of Biological Interest Ontology, CHEBI_28445)
Set type: biological term
Association: gene-biological term associations from literature-supported statements describing functions of genes
Measurement: association by literature curation

Genes (27):
ABCB1, ABCB4, ABCB6, ABCC1, AKT1, ARHGEF2, AURKA, BAG1, BAG4, BCL2, BCL6, CD40, CTNNB1, CYP3A5, EGR2, HSPB1, IRF4, MIR100, MIR125B1, MIR125B2, MIR99A, MME, NTRK3, PPP2R3C, RBM17,
RHOA, XBP1
